manganese ion homeostasis
Macaca mulatta, Gene Ontology annotations

Any process involved in the maintenance of an internal steady state of manganese ions within an organism or cell.

Identifier: GO:0055071
Parent terms: is a monoatomic cation homeostasis; is a inorganic ion homeostasis
Child terms with annotated genes: intracellular manganese ion homeostasis (4)
Aspect: biological process
Evidence codes: IEA electronic annotation

Genes annotated directly (2):
- SLC30A10 (solute carrier family 30 member 10): involved in, IEA
- SLC39A14 (solute carrier family 39 member 14): involved in, IEA

Further genes annotated to more specific terms (3):
SLC11A2, SLC11A1, SLC39A8
